regulation of intracellular signal transduction
Gallus gallus, Gene Ontology annotations

Any process that modulates the frequency, rate or extent of intracellular signal transduction.

Identifier: GO:1902531
Synonyms: regulation of intracellular signaling cascade; regulation of intracellular signaling chain
Parent terms: is a regulation of signal transduction
Regulates: regulates intracellular signal transduction
Child terms with annotated genes: regulation of thyroid hormone receptor signaling pathway (2); regulation of TOR signaling (102); regulation of intracellular steroid hormone receptor signaling pathway (34); regulation of hippo signaling (38); regulation of peroxisome proliferator activated receptor signaling pathway (5); regulation of cytoplasmic pattern recognition receptor signaling pathway (81); regulation of canonical NF-kappaB signal transduction (149); regulation of MAPK cascade (313); regulation of retinoic acid receptor signaling pathway (4); regulation of calcium-mediated signaling (35); regulation of small GTPase mediated signal transduction (151); regulation of phosphatidylinositol 3-kinase/protein kinase B signal transduction (122); regulation of SMAD protein signal transduction (23); regulation of stress-activated protein kinase signaling cascade (19); regulation of vitamin D receptor signaling pathway (4); regulation of protein kinase C signaling (4); regulation of nitric oxide-cGMP mediated signal transduction (4); regulation of cAMP/PKA signal transduction (31); regulation of endoplasmic reticulum unfolded protein response (16); regulation of non-canonical NF-kappaB signal transduction (39); regulation of signal transduction by p53 class mediator (50); regulation of cell cycle checkpoint (19); regulation of hypoxia-inducible factor-1alpha signaling pathway (2); negative regulation of intracellular signal transduction (394); positive regulation of intracellular signal transduction (552); regulation of SREBP signaling pathway (6); regulation of intrinsic apoptotic signaling pathway (75)
Aspect: biological process
Further genes annotated only to more specific terms: 1032
Evidence codes: IBA biological aspect of ancestor; IEA electronic annotation

Genes annotated directly: involved in, IBA (16):
NF1, PPM1D, RASA3, SASH3, PPM1K, RASA1, RASAL1, TNFAIP8L3, DAB2IP, RASA4B, RASA2, SYNGAP1, TNFAIP8, LOC100859467, RASAL3, SAMSN1

Genes annotated directly: involved in, IEA (7):
- CRK (CRK proto-oncogene, adaptor protein)
- MAP2K3 (mitogen-activated protein kinase kinase 3)
- MAPKAPK5 (mitogen-activated protein kinase-activated protein kinase 5)
- NFAT5 (nuclear factor of activated T-cells 5)
- OBSCN (obscurin, cytoskeletal calmodulin and titin-interacting RhoGEF)
- ROS1 (ROS proto-oncogene 1, receptor tyrosine kinase)
- TEK (TEK receptor tyrosine kinase)
